Organism: Homo sapiens
Source: TFLink, small- and large-scale evidence

Targets (442):
ABCA5, ABCB9, ABCF2, ABHD10, ABTB2, ACHE, ACRBP, ACTR2, ACTR8, ADAM11, ADAMTSL5, ADGRE2, ADGRL1, AFF1, AGBL3, AGK, AGPAT1, AGTRAP, AJUBA, ANO6, ANXA2R, AP1G1, ARFIP1, ARMC8, ATAD1,
ATF4, ATF5, ATG13, ATG4C, ATM, ATP5MC3, ATP5PB, ATP6V1D, ATXN2L, BAZ1B, BBS2, BCAT1, BCCIP, BECN1, BLOC1S2, BOD1, BRPF1, C1orf216, C22orf23, C3orf38, CACTIN, CALM1, CALM2, CALM3, CAND1,
CASKIN2, CATSPERG, CBLL1, CCDC12, CCDC124, CCDC163, CCDC59, CCDC97, CCNI, CCT2, CDC42SE1, CDCA2, CDCA3, CDKN2A, CENPK, CENPT, CEP44, CFAP61, CFDP1, CGGBP1, CHMP2B, CKS1B, CLPB, CLPTM1, CNOT1,
CNOT2, CNOT9, COPG1, COPS2, COPS4, COQ10B, COQ4, COQ5, CORO7, COX10, CRADD, CRNKL1, CRY1, CTDP1, CTDSPL2, CXXC1, CYB561D2, CYB5A, CZIB, DAD1, DAZAP2, DCTN5, DDA1, DDX23, DDX55,
DGKH, DHX29, DIXDC1, DKK1, DLAT, DNAJA3, DOC2A, DOHH, EIF2S1, EIF3D, EIF3E, EIF4G2, ELOC, ELP3, EMG1, EPHA4, EPM2AIP1, ERBB3, ESRP1, ETV1, FAHD1, FAM53C, FAM89A, FASTKD4, FBXL19,
FBXO16, FBXO33, FBXO8, FCMR, FEM1A, FERRY3, FIS1, FXYD5, GABPB1, GABPB2, GALM, GALNT4, GANC, GARS1, GART, GCHFR, GDAP1, GGH, GINS4, GLS2, GMNN, GMPR2, GOLGA3, GORAB, GOT1,
GPATCH1, GSPT1, GSTCD, GSTZ1, GTF2H4, GTF3A, GTF3C2, GTF3C6, H4C1, HACD2, HAGH, HARBI1, HARS1, HAUS8, HDAC2, HEXA, HEXIM1, HMGB1, HTD2, HYCC2, IFT70A, IL4I1, INKA1, INKA2, INTS12,
IP6K2, IRAK4, ITGB3BP, KANK1, KBTBD2, KCTD9, KDM3A, KIAA0753, KIAA1958, KIF3B, KLC4, KLHL22, KLRG1, KNTC1, KPTN, LAMTOR4, LAPTM4A, LARP4, LARS2, LENG8, LIAT1, LIPT1, LLPH, LRP6, LRR1,
LRRC23, LYRM2, M6PR, MAP3K5, MAP3K7, MATCAP2, MBLAC2, MCEE, MDH1, MDP1, MEF2A, MEPCE, METTL25, MKLN1, MLH1, MMACHC, MPHOSPH10, MPI, MRPL13, MRPL2, MRPL33, MRPS17, MRPS33, MRS2, MSH2,
MSL3, MT1X, MTBP, MYG1, MYO1B, MYO9B, NAB2, NDC1, NDUFA11, NDUFB3, NDUFB8, NEDD8, NEDD8-MDP1, NEK10, NEK9, NEMF, NEMP1, NFKB2, NPAT, NPEPL1, NPM3, NPRL2, NR6A1, NT5C3A, NUBP1,
NUP62, ODR4, OGFOD2, PAAT, PAIP2, PALB2, PCBP1, PCGF1, PCIF1, PCLAF, PDK1, PEF1, PFKM, PHB2, PIGB, PIGBOS1, PIK3C3, PKIG, POC1B, POC1B-GALNT4, POC5, POLR1G, POLR2F, POLR3G, POMT2,
POP7, PPIB, PPP1R13L, PPWD1, PRKAB2, PRKCI, PRMT3, PROX1, PRPF31, PRR11, PSMD14, PSME3, PTPRZ1, PUS7L, PWP1, RAB14, RAB27A, RAB33B, RAD51, RAD51AP1, RAPGEF3, RAPGEF6, RARA, RB1CC1, RBL1,
RBM12B, RDM1, RFC2, RFX2, RNF187, RO60, RPA3, RPL28, RPL4, RPL41, RPP14, RPS18, RPS6KB1, RSRC2, RTTN, SAE1, SCAF11, SCAMP1, SCARB1, SDF2, SDR39U1, SENP1, SEPSECS, SEPTIN7, SERF2,
SETD5, SETD7, SFSWAP, SGF29, SHC1, SIRT4, SKAP2, SKIC8, SLBP, SLC25A12, SLC35A3, SLTM, SMG7, SNRPA1, SNX2, SOD2, SON, SP7, SP8, SPCS3, SPG21, SPOP, SPPL2A, SRCAP, SRRM2,
SSBP1, ST6GAL2, STARD5, STAT5A, STAT6, STPG2, STX3, STX5, SUCLG1, SZRD1, TBC1D8B, TBK1, TFPT, THAP11, THOC1, THUMPD1, TIMM22, TM2D3, TMBIM4, TMEM182, TMEM230, TMEM248, TMEM70, TMEM87A, TNPO3,
TOLLIP, TP53BP1, TPR, TRA2A, TRIP4, TRMO, TRMT11, TRUB2, TSEN54, TSGA10, TSLIG2, TSPAN5, TTC32, TUBD1, TUT1, TXNDC17, TXNRD1, TYK2, U2AF2, UBB, UBE2I, UBN2, UCHL5, UMAD1, UQCRC2,
UROS, USP30, USP37, USP48, USPL1, VARS2, VEZT, VMAC, VPS13B, VPS33A, VPS41, VPS52, VTI1A, WARS2, WDPCP, WDR6, WDR77, WDR93, WNK1, WTAP, XRCC5, YAF2, YARS2, YEATS4, ZBED5,
ZBTB40, ZCWPW1, ZDHHC5, ZDHHC6, ZNF24, ZNF335, ZNF436, ZNF444, ZNF557, ZNF561, ZNF614, ZNF687, ZNF770, ZNF786, ZNFX1, ZSCAN29, ZWILCH

Transcription factor: RFX7 (regulatory factor X7)
